alphav-beta3 integrin-vitronectin complex
Homo sapiens, miEAA, miRPathDB GO Cellular component mature

microRNAs (1):
hsa-miR-17-3p
